NLRP2
Homo sapiens, miEAA, miRTarBase mature

microRNAs (12):
- hsa-miR-128-1-5p
- hsa-miR-128-2-5p
- hsa-miR-3150b-3p
- hsa-miR-335-5p
- hsa-miR-4784
- hsa-miR-513a-5p
- hsa-miR-6777-5p
- hsa-miR-6781-5p
- hsa-miR-6825-5p
- hsa-miR-6889-5p
- hsa-miR-7106-5p
- hsa-miR-765
